Organism: Sus scrofa
Source: Gene Ontology annotations
Aspect: cellular component
Evidence codes: IBA biological aspect of ancestor; IEA electronic annotation

Genes annotated directly (1):
- SEZ6 (seizure related 6 homolog): is active in, IBA | located in, IEA

Genes annotated directly: located in, IEA (12):
- APP (amyloid beta precursor protein)
- ARHGEF2 (Rho/Rac guanine nucleotide exchange factor 2)
- GIPC1 (GIPC PDZ domain containing family member 1)
- INPP5J (inositol polyphosphate-5-phosphatase J)
- JPH4 (junctophilin 4)
- MAP2 (microtubule associated protein 2)
- MPP2 (MAGUK p55 scaffold protein 2)
- PRKAR2B (protein kinase cAMP-dependent type II regulatory subunit beta)
- PSEN1 (presenilin 1)
- RTN4R (reticulon 4 receptor)
- SYNGAP1 (synaptic Ras GTPase activating protein 1)
- ZNF804A (zinc finger protein 804A)

GO term: dendritic shaft
Cylindric portion of the dendrite, directly stemming from the perikaryon, and carrying the dendritic spines.
Identifier: GO:0043198
Parent terms: is a cellular anatomical structure; part of dendrite
